Organism: Drosophila melanogaster
Source: Alliance of Genome Resources curated wild-type expression

Genes expressed here (3):
- nerfin-1 (nervous fingers 1): (embryonic stage 7, RNA in situ) PMID:11025227; (embryonic stage 8, RNA in situ) PMID:11025227; 1 more
- gcm2 (gcm2): (embryonic stage 11, RNA in situ) PMID:12167411; (embryonic stage 10, RNA in situ) PMID:12167411; 1 more
- gcm (glial cells missing): (embryonic stage 10, RNA in situ) PMID:12167411; (embryonic stage 11, RNA in situ) PMID:12167411; 1 more

Structure: neuroblast NB1-3
Neuroblast located at the segment border close to the tracheal pit (Schmidt et al., 1997). It produces glia as well as neurons (Schmidt et al., 1997, Schmid et al., 1999). In the embryo, one of these cells can be found in each hemisegment from T1-A9 (Birkholz et al., 2013; Urbach et al., 2016). It does not generate a secondary lineage (Lacin and Truman, 2016).
Identifier: FBbt:00001404
Synonyms: lineage NB1-3 neuroblast; neuroblast NB1-3
Parent terms: is a stage 3 neuroblast; is a neuroglioblast; is a segmentally-repeated neuroblast
